Organism: Mus musculus
Source: miEAA, miRTarBase mature

microRNAs (28):
mmu-miR-10a-5p, mmu-miR-10b-5p, mmu-miR-1192, mmu-miR-1195, mmu-miR-1199-5p, mmu-miR-136-5p, mmu-miR-1954, mmu-miR-200b-3p, mmu-miR-200c-3p, mmu-miR-298-5p, mmu-miR-3082-5p, mmu-miR-3089-5p, mmu-miR-339-5p, mmu-miR-363-5p, mmu-miR-374c-5p, mmu-miR-429-3p, mmu-miR-431-5p, mmu-miR-495-3p, mmu-miR-5106, mmu-miR-665-3p, mmu-miR-669e-5p, mmu-miR-694, mmu-miR-706, mmu-miR-709, mmu-miR-759,
mmu-miR-804, mmu-miR-876-5p, mmu-miR-881-3p

microRNA set: Senp5
